Organism: Rattus norvegicus
Source: Rat Genome Database Pathway Ontology annotations
Evidence codes: IEA electronic annotation

Genes annotated directly: IEA from KEGG (26):
- Gck (glucokinase)
- Bhlha15 (basic helix-loop-helix family, member a15)
- Hnf1b (HNF1 homeobox B)
- Pdx1 (pancreatic and duodenal homeobox 1)
- Foxa2 (forkhead box A2)
- Nkx2-2 (NK2 homeobox 2)
- Hnf4a (hepatocyte nuclear factor 4, alpha)
- Foxa3 (forkhead box A3)
- Iapp (islet amyloid polypeptide)
- Nr5a2 (nuclear receptor subfamily 5, group A, member 2)
- Pax6 (paired box 6)
- Mnx1 (motor neuron and pancreas homeobox 1)
- Hhex (hematopoietically expressed homeobox)
- Neurog3 (neurogenin 3)
- Hnf1a (HNF1 homeobox A)
- Mafa (MAF bZIP transcription factor A)
- Ins1 (insulin 1)
- Slc2a2 (solute carrier family 2 member 2)
- Neurod1 (neuronal differentiation 1)
- Pklr (pyruvate kinase L/R)
- Onecut1 (one cut homeobox 1)
- Ins2 (insulin 2)
- Hes1 (hes family bHLH transcription factor 1)
- Nkx6-1 (NK6 homeobox 1)
- Pax4 (paired box 4)
- Hnf4g (hepatocyte nuclear factor 4, gamma)

Pathway: maturity-onset diabetes of the young pathway
Maturity onset diabetes of the young (MODY) represents any of a number of hereditary, monogenic forms of diabetes caused by mutations in several genes.
Identifier: PW:0001038
Synonyms: Mason-type diabetes pathway; maturity onset diabetes of the young pathway; MODY pathway
Parent terms: is a diabetes mellitus pathway
